# increased transcription during nitrogen starvation

Organism: Schizosaccharomyces pombe
Source: PomBase single-locus phenotype annotations

A cellular process phenotype in which transcription occurs to a greater extent than normal when the cell is subject to nitrogen starvation. All genes, or a specific subset of genes, may be affected.

Genes whose perturbation gives this phenotype (2):
- gpa1 (G-protein alpha subunit): gpa1-Q244L (amino_acid_mutation, Not assayed or wild type, reporter gene assay) PMID:7975894
- ras1 (GTPase Ras1): ras1-val17 (amino_acid_mutation, Not assayed or wild type, reporter gene assay) PMID:7975894

Identifier: FYPO:0005661
Synonyms: increased transcription during cellular response to nitrogen starvation; increased transcription during nitrogen depletion; increased transcription during nitrogen deprivation; increased transcription during nitrogen limitation; increased transcription in response to nitrogen starvation; increased transcriptional response to nitrogen starvation
Parent terms: is a increased transcription
